Organism: Homo sapiens
Source: ChEA3 tissue library, lymphatic
Content: genes co-expressed with the factor in samples of this tissue

Co-expressed genes (300):
CMTM5, ITLN1, BTNL8, RP11-460N20.7, PROK1, RP11-1134I14.4, ABHD17AP4, RP11-753B7.2, IGLC5, CTD-2555K7.3, RP11-486O13.3, MTND4P22, OLIG1, KRT18P47, S100A11P1, UBE2V1P2, KRT18P36, PSMD7P1, POM121L8P, RP1-13D10.3, USP12PY, ICE2P2, HS6ST1P1, CTD-2207O23.10, SLC16A6P1,
RP11-356C4.6, RP11-302B13.5, HNRNPCP3, RP11-446E9.1, RP11-543P15.1, AC115617.2, ADRA1D, RP11-355K23B.1, SIRPAP1, RP13-228J13.8, RP11-350J20.9, SUCLG2P2, BEND3P2, UBQLN4P1, RP11-172F4.2, ATP5MC2P4, RPS4XP13, C19orf73, ADGRE3, RP11-775J23.2, SH3GL1P2, AC068044.1, HNRNPKP4, C11orf42, CTD-3035D6.1,
SP3P, ACP4, SEC14L4, SLC34A3, BMS1P9, GCLC, TAS2R13, NDST4, SAMD5, SNHG28, KLF1, RP5-979D14.1, ENPP7P11, CDKL4, RP11-56B16.1, RPL12P11, FANCD2OS, AC006014.7, UNC5A, P2RX6, EGLN1P1, AC112497.1, CTD-2014B16.2, AC111200.2, NANOGNB,
KCNH5, PCDHGB8P, DACH2, TREH, RP11-386M24.4, CTD-3148I10.9, GP5, RGPD4, C10orf105, FAM227B, AC105339.1, TERB2, CLEC4D, CRISP3, NUTM2E, IPO7P1, UNGP1, RP11-673D15.8, PANX2, RP5-837I24.1, RP11-51L5.5, GGNBP1, SLC37A2, MAGEB10, LOXL1,
SERBP1P1, CHRNB4, PCDHB15, FAM178B, CLEC4F, CDC20B, RP11-390M11.1, AP000295.9, RP11-737O24.3, RAD51L3-RFFL, AL049794.1, SLED1, CLEC4E, PEAK3, HCN1, TSPAN19, OBSCN-AS1, OTOG, CTD-2021A8.3, NATD1, AC006946.12, SLC6A17, RP11-34P1.1, NELFCD, TNXA,
NHLRC4, TRPV4, PADI4, LGI1, TMEM121, GPR35, BMS1P11, SLC36A3, BSN, CCDC40, AC136289.1, SEPTIN14, SPSB2, RP11-628J14.1, DLG2, AC004980.10, OTUD6A, FOLR3, CFAP119, MYOZ3, ENKD1, TRPM2, HOATZ, ODAPH, DAND5,
MAP2K4, BANF1P3, PHYH, ST20-MTHFS, FHDC1, PGLYRP1, RPL3L, HSP90AA4P, TAF1A, SLC30A10, TADA2A, AP4S1, LGMNP1, SCN2B, DZIP1L, CD300LB, CYP21A1P, TAS2R43, RP11-77K12.1, OLA1P2, RP11-153M7.3, PPT2-EGFL8, TPTE2P6, CALM2P2, FRAT2,
LLPH, LILRB5, SLC7A8, CLDN16, AGBL1, C8orf34, ANKRD36BP1, PROB1, FERP1, APOF, CYP2D7, CXCR1, TXNL4A, NEURL2, MIR1915HG, AC004386.4, ASPHD2, CHST1, SLC24A4, MEGF9, RP11-34P13.15, SC22CB-1E7.1, ACSM6, BEST1, RP11-820K3.3,
C2orf76, CASTOR3P, AC005822.1, KBTBD12, ARPC3P5, JAK2, ZNF429, PTGES3L, RP11-1305N21.3, CIART, PPBP, RP11-174O3.3, AZU1, ISLR2, MAK, MDS2, ACTL10, ZNF575, DNAJB12, NIM1K, ZP3, TVP23A, TRMT61A, BCRP2, SLC2A14,
AC026248.1, AC083899.1, B3GNT8, SLC29A4, RP11-266L9.1, CEACAM4, FUT1, CCDC34, NKX2-3, LMTK1, CENPUP2, CHUK, DNAJC30, BLOC1S3, GPR27, P2RY6, PM20D1, RFTN2, MAPK13, AC004951.5, ZFAND6, MYH3, CYB561D1, CXCR2, FPR1,
CAMP, P2RY2, ITPK1, AJM1, HMMR, CDH18, CCDC134, TEX101, RP1L1, ZNF565, CTD-3006G17.2, KCTD19, BCL2L14, TCF21, DLK2, SERPINI2, MTO1, MARK2, C1DP1, SLC43A2, SLC26A1, C2orf15, ATP6V1E1, SIGLEC9, PKNOX2,
TMEM17, HCG4P7, CTTNBP2, IRS2, SLC22A1, KLHL27, CRLF2, CLCN3P1, COX18, RP11-613M10.8, TMC5, KLHL35, GPR107, H4C15, CASP16P, NPRL3, DEPDC7, TTLL11, OLAH, CLEC7A, RP11-293B7.1, DEPTOR, INSRR, MNDA, TCF23

Transcription factor: NKX3-2 (NK3 homeobox 2)
